GOBP_MEIOTIC_CYTOKINESIS
Homo sapiens, MSigDB 2026.2.Hs, GO biological process

meiotic cytokinesis

Exact source: GO:0033206

Members (6):
- SPIRE2 (spire type actin nucleation factor 2)
- FMN2 (formin 2)
- SHCBP1L (SHC binding and spindle associated 1 like)
- ORC4 (origin recognition complex subunit 4)
- WASHC5 (WASH complex subunit 5)
- SPIRE1 (spire type actin nucleation factor 1)
